Organism: Homo sapiens
Source: UniBind robust binding sites (part 6 of 6)
Method: ChIP-seq peaks with a well-placed motif match, within 1000 bases of a transcription start site; from most of the collection's experiments

Genes with a site, most supported first, continued:
FABP6, ZBED8, SLU7, MIR3142HG, GABRG2, HMMR, NUDCD2, WWC1, FBLL1, PANK3, DOCK2, LCP2, LOC100128059, LINC01366, KCNIP1, KCNIP1-AS1, STK10, SH3PXD2B, ENSG00000253445, LOC105377730, ENSG00000289170, ENSG00000270243, CREBRF, BNIP1, ENSG00000253172,
BOD1, ENSG00000253959, ENSG00000253428, LINC01484, LINC01485, ENSG00000289085, NSG2, LINC01411, AC091393.2, HRH2, CPLX2, THOC3, CEP192P1, AC139493.2, SIMC1, NOP16, HIGD2A, CLTB, FAF2, CDHR2, TSPAN17, HK3, ZNF346, NSD1, RAB24,
PRELID1, MXD3, RGS14, F12, GRK6, ENSG00000279821, ENSG00000248996, DOK3, DDX41, TMED9, FAM153CP, RMND5B, NHP2, ENSG00000289726, HNRNPAB, ENSG00000289390, PHYKPL, CLK4, ZFP2, ZNF879, RUFY1, HNRNPH1, ENSG00000250999, CBY3, CANX,
LTC4S, MGAT4B, LINC00847, HEIH, ZFP62, SNORD96A, RACK1, ENSG00000233937, TRIM52, ENSG00000248275, DUSP22, ENSG00000287265, ENSG00000289842, GMDS, MYLK4, ENSG00000230438, SERPINB9, ENSG00000232999, SERPINB6, LINC01011, NQO2, NQO2-AS1, ENSG00000271361, ENSG00000288612, ENSG00000229282,
RIPK1, ENSG00000272277, BPHL, TUBB2B, PSMG4, SLC22A23, ENSG00000219992, RPS25P7, AL138831.2, ENSG00000288904, CDYL, CDYL-AS1, LYRM4-AS1, FARS2, LYRM4, ENSG00000279368, AL031123.2, AL031123.5, ENSG00000288860, ENSG00000203498, AL139095.5, ENSG00000238221, ENSG00000219375, RPS3P4, RIOK1,
CAGE1, BLOC1S5, BLOC1S5-TXNDC5, EEF1E1, LOC105374910, ENSG00000265818, ENSG00000285216, SLC35B3, ENSG00000285219, TFAP2A-AS2, AL138885.2, AL138885.3, GCNT2, PAK1IP1, C6orf52, TMEM14C, ENSG00000274541, ELOVL2, ELOVL2-AS1, SMIM13, AL445430.2, ENSG00000233656, LOC101928253, AL157373.2, EDN1,
PHACTR1, AL008729.2, ENSG00000145979, ENSG00000289257, NOL7, ENSG00000261071, MCUR1, MCUR1-AS1, RNF182, CD83, AL353152.2, ENSG00000289958, JARID2, JARID2-AS1, RNU6-645P, MYLIP, GMPR, ENSG00000289863, RBM24, ENSG00000287559, ENSG00000288812, NUP153, ENSG00000272269, KIF13A, NHLRC1,
RNF144B, MBOAT1, ENSG00000227803, ENSG00000289981, CDKAL1, RNU6-150P, AL031767.1, SOX4, AL512380.2, LOC105374971, ENSG00000260455, PRL, ENSG00000289368, DCDC2, MRS2, KIAA0319, C6orf62, LINC02828, ARMH2, ENSG00000282804, AL133268.2, CMAHP, SLC17A1, H4C2, H2AC4,
ENSG00000234816, H2BC3, HFE, H2BC4, ENSG00000291336, H1-4, ENSG00000289117, ENSG00000291338, H2AC7, H2BC7, ENSG00000282988, H2BC8, H2AC8, H2AC9P, H3C7, H2BC9, H4C8, ENSG00000289447, H3C9P, BTN3A2, BTN2A2, BTN2A1, HCG11, ABT1, ZNF322,
VN1R13P, H4C9, ENSG00000290032, H2BC12, MIR3143, H2AC12, ENSG00000290009, ZNF391, ENSG00000217862, H2BC14, H2AC14, H4C12, H2BC15, H2AC15, ZNF165, ENSG00000289467, ZKSCAN3, ZSCAN12, ENSG00000286819, Z98745.2, ENSG00000287279, ENSG00000229281, HLA-F, ENSG00000225864, HLA-F-AS1,
ENSG00000227758, ENSG00000273340, AL645939.4, MCCD1P1, HLA-A, ENSG00000227766, HLA-J, ENSG00000237669, PPP1R11, RNF39, TRIM15, TRIM39, HCG18, ENSG00000270604, ENSG00000226577, ENSG00000288805, LINC02569, PRR3, GNL1, ABCF1, ENSG00000290047, MRPS18B, PPP1R10, PPP1R18, NRM,
GTF2H4, ENSG00000288473, VARS2, SFTA2, ENSG00000233529, ENSG00000275906, MUC22, PSORS1C1, TCF19, CCHCR1, ENSG00000255899, MICA, ENSG00000288587, HCP5, ENSG00000233902, MICB-DT, LST1, PRRC2A, ENSG00000289375, APOM, C6orf47, ENSG00000263020, DDAH2, SAPCD1, LSM2,
NEU1, SLC44A4, EHMT2-AS1, EHMT2, ENSG00000244255, CFB, RNA5SP206, FKBPL, PPT2, PPT2-EGFL8, LOC100507547, ENSG00000285085, RNF5, AGPAT1, GPSM3, HLA-DQB1-AS1, TAP1, PSMB9, LINC03219, ENSG00000289559, HLA-DMB, HLA-DMA, ENSG00000248993, ENSG00000237398, ENSG00000230313,
RNY4P10, HSD17B8, MIR219A1, RING1, ENSG00000288751, HCG25, ENSG00000289975, VPS52, RPS18, PFDN6, WDR46, MIR6834, DAXX, KIFC1, PHF1, CUTA, SYNGAP1, ZBTB9, ENSG00000274259, ITPR3, UQCC2, LEMD2, ENSG00000288879, ZNF76, DEF6,
PPARD, FKBP5, LHFPL5, SRPK1, MAPK14, KCTD20, PXT1, RNU1-88P, CDKN1A, DINOL, RAB44, C6orf89, MTCH1, FGD2, ENSG00000216412, RNF8, CCDC167, ZFAND3, ZFAND3-DT, BTBD9, GLO1, SAYSD1, DAAM2-AS1, MOCS1, TUBBP9,
NFYA, OARD1, TREML2, TREM1, RNU6-643P, LINC01276, FOXP4, PGC, FRS3, PRICKLE4, TOMM6, BYSL, MED20, ENSG00000288721, CIMIP3, GUCA1ANB-GUCA1A, ATP6V0CP3, TBCC, BICRAL, RPL7L1, PEX39, CNPY3, ENSG00000287825, ENSG00000231113, MRPL2,
KLC4, PTK7, SRF, ENSG00000245261, SLC22A7, CRIP3, ENSG00000220614, ABCC10, DLK2, POLR1C, YIPF3, GTPBP2, MRPS18A, EXOSC8P1, LOC105375070, AL157371.1, LINC02537, LINC01512, LOC124901321, LINC03040, SCIRT, SLC35B2, SUPT3H, RUNX2, ENSG00000271857,
MEP1A, CD2AP, ENSG00000270761, CENPQ, MMUT, LOC100505985, IL17F, ENSG00000218363, PAQR8, ENSG00000289276, LOC730101, TMEM14A, GSTA2, CILK1, FBXO9, LOC128031835, ENSG00000218261, LINC01564, KLHL31, LRRC1, LRRC1-DT, TINAG, DST, ENSG00000231441, KIAA1586,
BAG2, ENSG00000226803, PRIM2, MIR548U, ENSG00000218617, ENSG00000289911, PHF3, SCAT8, RNA5SP208, ENSG00000227706, AL713998.4, COL19A1, FAM135A-AS1, SDHAF4, SMAP1, LOC100132834, OGFRL1, KCNQ5, CGAS, SLC17A5, CD109, CD109-AS1, SENP6, ENSG00000217488, PHIP,
AL356776.2, LCA5, AL391840.3, SH3BGRL2, TTK, BCKDHB, TENT5A, LINC01526, LINC02542, TPBG, ENSG00000286875, PGM3, RWDD2A, CEP162, KRT18P64, NT5E, SNX14, SNORD50B, SNHG5, ENSG00000213204, CFAP206, SLC35A1, ORC3, RARS2, CNR1,
RNGTT, ENSG00000280277, ENSG00000289931, PNRC1, PNRC1-DT, UBE2J1, RRAGD, ANKRD6, ENSG00000237027, MDN1, CASP8AP2, GJA10, ENSG00000289988, MAP3K7, MANEA, MANEA-DT, UFL1, ENSG00000233797, NDUFAF4, KLHL32, ENSG00000283010, ENSG00000289501, COQ3, USP45, TSTD3P,
HACE1, ENSG00000271099, LIN28B, RNU6-1106P, POPDC1, POPDC1-AS1, PREP, ENSG00000286084, PRDM1, ENSG00000289020, LINC02532, MTRES1, BEND3, PDSS2, SOBP, RPL23AP50, SEC63, ENSG00000272476, OSTM1, NR2E1, SNX3, ENSG00000286562, FOXO3, Z95118.2, ARMC2,
ENSG00000230290, RPL7P28, DDO, SLC22A16, LOC105377940, CDK19, RNU6-1115P, ENSG00000213149, AMD1, GTF3C6, ENSG00000218803, FYN, FYN-DT, LINC02518, ENSG00000236347, LINC02541, ENSG00000289198, LINC02880, HDAC2, ENSG00000228624, HS3ST5, FRK, NT5DC1, LOC124901385, CALHM6,
RWDD1, ENSG00000289304, ZUP1, VGLL2, ENSG00000287253, DCBLD1, NUS1, ENSG00000289372, ASF1A, MCM9, AL137009.1, FAM184A, ENSG00000220139, HDDC2, LOC102723341, HEY2, NCOA7, TRMT11, RNF146, L3MBTL3, SMLR1, EPB41L2, ENSG00000289262, ENPP3, CCN2,
ENSG00000280155, STX7, VNN1, VNN3P, RPS12, SNORD100, SLC2A12, AL355881.1, ENSG00000220378, AL121970.1, AL445190.1, HBS1L, LOC124901405, ENSG00000236703, MTFR2, MAP7, ENSG00000286646, MAP3K5, AL135902.2, IFNGR1, ENSG00000220412, PERP, ARFGEF3, HEBP2, ENSG00000215878,
LOC124900217, ABRACL, HECA, TXLNB, LOC102723690, ENSG00000288714, ENSG00000237494, ADGRG6, HIVEP2, FUCA2, LTV1, SF3B5, STX11, UTRN, SHPRH, GRM1, ADGB, AL138916.2, STXBP5-AS1, UST, ENSG00000236591, ZC3H12D, ENSG00000289045, PPIL4, GINM1,
LATS1, LOC645967, RAET1E, ENSG00000285991, ULBP2, ULBP1, IYD, MTHFD1L, AKAP12, ZBTB2, RNU6-813P, ESR1, FBXO5, AL080276.2, IPCEF1, ENSG00000288520, MIR1273C, ENSG00000220347, ENSG00000233044, TMEM242, ENSG00000271040, ZDHHC14, AL117344.2, AL139330.1, SERAC1,
GTF2H5, SRP72P2, LOC124901447, SYTL3, EZR, EZR-AS1, LINC02901, ENSG00000213076, TAGAP, ENSG00000288845, WTAP, ACAT2, SOD2-OT1, SOD2, LOC112267977, SLC22A3, LOC112267969, PACRG, PRKN, QKI, ENSG00000270419, Z97205.1, HNRNPA1P49, SFT2D1, LOC100289495,
MPC1, ENSG00000280057, RNASET2, ENSG00000249141, MIR3939, CEP43, Z94721.1, ENSG00000272980, Z94721.3, CCR6, AL121935.2, AL353747.2, UNC93A, ENSG00000289838, FRMD1, AL606970.1, ENSG00000226445, WDR27, C6orf120, ENSG00000285733, AL354892.1, AL354892.2, LINC00574, AL049612.1, LOC101929614,
ENSG00000227508, PDCD2, FAM20C, LOC105375118, PDGFA, PRKAR1B-AS1, DNAAF5, PRKAR1B, SUN1, GET4, ADAP1, CYP2W1, AC073957.1, GPER1, CHLSN, ZFAND2A, ZFAND2A-DT, ENSG00000225981, AC102953.2, MAFK, TMEM184A, PSMG3, PSMG3-AS1, ELFN1-AS1, MIR4655,
NUDT1, MRM2, ENSG00000286192, SNX8, EIF3B, CHST12, LFNG, MIR4648, AMZ1, RN7SKP130, AC073316.2, ENSG00000283991, AC092428.1, ENSG00000287541, RNU6-215P, LINC02983, ENSG00000273084, MIR589, RNF216, RN7SL556P, AIMP2, PMS2, RNU6-218P, EIF2AK1, AC004895.1,
CYTH3, FAM220A, SMIM10L3, ZDHHC4, LOC124901582, INTS15, ZNF853, ENSG00000290835, CCZ1B, ENSG00000244167, C1GALT1, ICA1, ENSG00000229970, ENSG00000244239, NXPH1, PHF14, TMEM106B, CRPPA, SNX13, ENSG00000279048, IL6, IL6-AS1, MALSU1, IGF2BP3, ENSG00000289109,
RPS2P32, TRA2A, AC003093.1, OSBPL3, CYCS, LOC100506236, CBX3, HNRNPA2B1, SNX10, SNX10-AS1, LINC02981, SKAP2, HOXA1, HOTAIRM1, ENSG00000276528, ENSG00000253552, HOXA5, HOXA6, HOXA-AS3, HOXA3, ENSG00000272801, ENSG00000273433, HOXA10, HOXA10-HOXA9, ENSG00000243766,
ENSG00000277469, ENSG00000278708, ENSG00000286478, HIBADH, CREB5, CPVL, ENSG00000235669, CHN2, PRR15, ENSG00000223813, ENSG00000227014, FKBP14, MTURN, LOC105375216, AC005154.4, GARS1, CRHR2, ENSG00000290103, AC018637.1, NPSR1-AS1, DPY19L1, ENSG00000287249, HERPUD2, HERPUD2-AS1, AC083864.1,
ANLN, MATCAP2, AOAH, ENSG00000290087, GPR141, ENSG00000290149, SFRP4, EPDR1, ENSG00000231916, TRGV5, TRGV4, TRGV3, TRGV2, TRGV1, VPS41, POU6F2-AS1, YAE1-DT, YAE1, RALA, AC004837.4, ENSG00000226220, MPLKIP, SUGCT, INHBA, ENSG00000290065,
STK17A, BLVRA, MRPS24, URGCP, URGCP-MRPS24, LINC00957, ENSG00000285596, ENSG00000290758, DBNL, ENSG00000288746, YKT6, RPL36AP27, NPC1L1, DDX56, TMED4, AC004938.2, ZMIZ2, AC013436.1, PPIA, MYO1G, SNHG15, ENSG00000290107, IGFBP1, LINC03209, AC073115.1,
ENSG00000224547, LINC03211, TNS3, HUS1, IKZF1, FIGNL1, ENSG00000290114, DDC, GRB10, COBL, ENSG00000288798, ENSG00000227233, SEC61G, SEC61G-DT, EGFR-AS1, LANCL2, ENSG00000223475, ENSG00000275875, ZNF713, ENSG00000249773, CCT6A, PSPH, SUMF2, PHKG1, ENSG00000276650,
BNIP3P11, ZNF138, LOC441239, AC073210.3, ERV3-1, ENSG00000229064, ENSG00000289108, ENSG00000282381, ZNF92, VKORC1L1, ASL, ENSG00000290090, RNU6-313P, LINC00174, LINC03011, ENSG00000289015, GTF2IRD1P1, ENSG00000270694, TYW1B, SBDSP1, TRIM74, TRIM50, BCL7B, BUD23, DNAJC30,
STX1A, ENSG00000225969, METTL27, LAT2, RFC2, GTF2IRD1, ENSG00000279005, ENSG00000277072, ENSG00000289346, ENSG00000290833, ENSG00000242073, POM121C, PMS2P3, CCL26, CCL24, TMEM120A, STYXL1, MDH2, ENSG00000230882, ENSG00000289059, YWHAG, CCDC146, ENSG00000214439, ENSG00000291121, FGL2,
ENSG00000273341, ENSG00000237620, PTPN12, APTR, ENSG00000222024, GNAI1, SEMA3D, DMTF1, DMTF1-AS1, DBF4, SLC25A40, AC003991.1, STEAP4, STEAP1, STEAP2, STEAP2-AS1, CFAP69, ENSG00000289836, ENSG00000105793, ENSG00000280440, CLDN12, ENSG00000273299, AKAP9, CYP51A1, CYP51A1-AS1,
LRRD1, CHCHD4P1, PEX1, RBM48, CDK6-AS1, VPS50, PPP1R9A, PON3, ENSG00000290101, PON2, PDK4, RNU6-532P, DLX6, ENSG00000284627, CCZ1P1, ENSG00000284707, BRI3, BAIAP2L1, SMURF1, KPNA7, ARPC1A, ENSG00000284292, LOC105375421, ARPC1B, PDAP1,
BUD31, PTCD1, CPSF4, ZKSCAN5, ZBED8L, CYP3A51P, CYP3A43, TRIM4, GJC3, AC004522.3, AZGP1, ZKSCAN1, ZNF3, COPS6, TAF6, CNPY4, MBLAC1, AC073842.2, AC073842.1, ZCWPW1, MEPCE, PPP1R35, PPP1R35-AS1, TSC22D4, SAP25,
FBXO24, PCOLCE, PCOLCE-AS1, MOSPD3, TFR2, ACTL6B, GNB2, EPO, EPHB4, SRRT, UFSP1, ACHE, MUC3A, MUC12, AC254629.1, MUC12-AS1, RN7SKP54, TRIM56, VGF, MOGAT3, PLOD3, ZNHIT1, CLDN15, FIS1, AZGP1P2,
IFT22, MYL10, CUX1, AC005086.2, ENSG00000278586, PRKRIP1, ENSG00000290830, RASA4, FAM185A, AC105052.5, NFE4, ENSG00000236848, ENSG00000289956, PMPCB, PSMC2, ENSG00000242154, RNU6-1322P, SRPK2, PUS7, EFCAB10, ATXN7L1, AC005050.3, CCDC71L, DUS4L, COG5,
DUS4L-BCAP29, BCAP29, AC004839.2, DLD, IMMP2L, RNA5SP237, DOCK4, ZNF277, ENSG00000180019, TMEM168, SMIM30, ENSG00000289630, FOXP2, LINC03189, ENSG00000279086, CAV1, CAPZA2, ENSG00000004866, ST7-OT4, ST7-AS1, ENSG00000273596, ENSG00000275359, ENSG00000277583, ENSG00000288635, ENSG00000213050,
ENSG00000287829, LSM8, FAM3C, PTPRZ1, AASS, ENSG00000234418, ENSG00000227573, NDUFA5, GCC1, ARF5, PRRT4, IMPDH1, ENSG00000228700, HILPDA, HILPDA-AS1, ENSG00000273184, ENSG00000273270, CCDC136, TNPO3, TPI1P2, AHCYL2, KLHDC10, CEP41, COPG2, AC234644.2,
AC016831.6, PLXNA4-AS2, CHCHD3, RNU6-92P, EXOC4, SLC35B4, ENSG00000273297, AKR1B1, BPGM, AC083870.1, WDR91, STRA8, NUP205, STMP1, RNU6-1154P, TRIM24, ZC3HAV1, UBN2, AC083880.1, HIPK2, TBXAS1, PARP12, KDM7A, KDM7A-DT, RNU1-58P,
SLC37A3, MKRN1, ADCK2, AC004918.4, DENND11, TRBV7-2, TRBV7-3, TRBV5-3, TRBV5-4, TRBV6-6, TRBV13, TRBV11-3, TRBV12-4, TRBV12-5, TRBV15, TRBV27, ENSG00000288882, EPHB6, GSTK1, TMEM139, CASP2, ENSG00000231840, ZYX, MIR6892, EPHA1,
LOC154761, TCAF1, OR2F1, CNTNAP2, CUL1, AC005229.4, EZH2, ENSG00000286171, AC073140.2, RNY1, GHET1, PDIA4, ZNF398, ZNF425, ENSG00000288997, ZNF746, ZNF767P, ZNF467, ACTR3C, LRRC61, ENSG00000188707, RARRES2, ZNF775-AS1, GIMAP8, GIMAP6,
GIMAP1, GIMAP1-GIMAP5, GIMAP5, AOC1, NOS3, ATG9B, CDK5, SLC4A2, LOC128092247, TMUB1, AGAP3, NUB1, WDR86, WDR86-AS1, MIR3907, PRKAG2, GALNT11, KMT2C, XRCC2, ENSG00000278998, RBM33, RBM33-DT, AC009403.2, SHH, LOC124901789,
NOM1, MNX1-AS2, ENSG00000229365, UBE3C, RPS27AP12, ENSG00000289418, LINC01022, MIR5707, DYNC2I1, ZNF596, ENSG00000223508, AC004908.2, ENSG00000288985, FAM87A, ENSG00000279852, CLN8, KBTBD11-OT1, MYOM2, MCPH1, MCPH1-DT, ANGPT2, AGPAT5, DEFB1, PRAG1, CLDN23,
MFHAS1, MSRA, ENSG00000260093, AC034111.2, ENSG00000253695, PINX1, FAM167A, LOC105379242, FDFT1, AC069185.1, CTSB, ENSG00000255144, FAM86B1, AC145124.1, ENSG00000284724, MIR3926-1, MIR3926-2, TRMT9B, DLC1, ENSG00000253257, AC011586.1, FGF20, MICU3, ENSG00000289225, ZDHHC2,
PDGFRL, MTUS1, MTUS1-DT, AC027117.1, FGL1, ASAH1, ENSG00000245281, NAT1, LOC124900256, PSD3, SH2D4A, CSGALNACT1, ATP6V1B2, ENSG00000280215, DOK2, XPO7, NPM2, DMTN, NUDT18, HR, HRURF, ENSG00000241026, PPP3CC, AC037459.3, ENSG00000248235,
BIN3, EGR3, ENSG00000253125, RHOBTB2, CHILL1, TNFRSF10C, TNFRSF10D, TNFRSF10A, TNFRSF10A-DT, ENTPD4, ENSG00000253390, ENSG00000289461, SLC25A37, NKX3-1, ADAM28, ENSG00000287185, ADRA1A, PTK2B, EPHX2, CLU, MIR6843, SCARA3, MIR3622B, ESCO2, RNU6-1276P,
LOC100130612, FBXO16, FZD3, KIF13B, LOC107986935, SARAF, AC044849.1, LEPROTL1, ENSG00000289334, MBOAT4, RBPMS, GSR, UBXN8, PPP2CB, POFUT3, MAK16, TTI2, SNORD13, RNF122, RN7SL621P, AC124067.4, AC137579.2, ZNF703, ERLIN2, LOC102723701,
PLPBP, BRF2, RAB11FIP1, RN7SL709P, GOT1L1, EIF4EBP1, AP006545.3, RNU6-323P, BAG4, LSM1, DDHD2, NSD3, AC087623.2, LETM2, AC087623.3, FGFR1, AC069120.1, AC016813.1, ADAM9, TM2D2, ENSG00000289853, AC104393.1, GINS4, AC009630.2, AC009630.4,
ANK1, ENSG00000289514, KAT6A, POLB, VDAC3, SLC20A2, SMIM19, FNTA, HGSNAT, ENSG00000253330, SPIDR, ENSG00000286878, SNAI2, ENSG00000288761, SNTG1, PCMTD1, ENSG00000228801, AC064807.2, ENSG00000254687, TCEA1, RNU6ATAC32P, ENSG00000270980, RP1, XKR4, TGS1,
TMEM68, LYN, CHCHD7, LINC00968, BPNT2, ENSG00000253821, AC104051.1, LINC01602, UBXN2B, CYP7A1, SDCBP, NSMAF, RAB2A, ENSG00000251396, CHD7, AC113143.3, ENSG00000285971, GGH, MIR124-2, CYP7B1, AC104232.3, LINC00251, ARMC1, MTFR1, CRH,
RRS1, RRS1-DT, MCMDC2, PPP1R42, CPA6, ENSG00000288966, TRAM1, LACTB2-AS1, LACTB2, XKR9, ENSG00000285579, RPL7, RDH10, RDH10-AS1, STAU2-AS1, STAU2, UBE2W, ENSG00000258677, ENSG00000286113, ELOC, LOC105375903, AC062004.1, ZC2HC1A, ENSG00000286675, IL7,
ENSG00000285744, ENSG00000261618, LINC01607, LOC124901966, TPD52, ZNF704, LOC105375924, ENSG00000254027, SLC10A5, ZFAND1, CHMP4C, RBIS, CA2, ENSG00000253549, WWP1, RIPK2, PARAIL, NBN, CALB1, TMEM64, LOC124906712, PIP4P2, TRIQK, CIBAR1, CIBAR1-DT,
RBM12B, RBM12B-DT, RBM12B-AS1, PDP1, FSBP, VIRMA, VIRMA-DT, DPY19L4, TP53INP1, AC068189.1, PLEKHF2, UQCRB, UQCRB-AS1, MTERF3, PTDSS1, LAPTM4B, ENSG00000270682, VPS13B, VPS13B-DT, ENSG00000237704, POLR2K, MIR4471, AP003472.2, AP000424.2, ANKRD46,
ZNF706, NACA4P, RRM2B, ENSG00000246263, RPS12P15, ENSG00000253633, LOC101927245, ENSG00000253669, AC025370.1, FZD6, LOC105369147, CTHRC1, SLC25A32, DCAF13, DCSTAMP, LRP12, OXR1, ENSG00000253582, AP000428.2, EMC2, NUDCD1, ENY2, SYBU, ENSG00000248050, EIF3H,
UTP23, RAD21, RAD21-AS1, MIR3610, MED30, EXT1, MAL2, MIR548AZ, CCN3, ENPP2, TAF2, AP005717.2, ENSG00000245330, MTBP, MRPL13, SNTB1, ENSG00000272502, ENSG00000253819, AC100872.2, SACK1A, C8orf76, ATAD2, FBXO32, KLHL38, ANXA13,
FER1L6-AS1, LOC101927588, TMEM65, RNF139, RNF139-DT, LOC105375743, ZNF572, SQLE, SQLE-DT, NSMCE2, WASHC5, RN7SL329P, TRIB1, LINC02964, ENSG00000253438, PCAT2, CCAT2, PVT1, ENSG00000278324, RNVU1-32, MIR1207, ENSG00000254275, AC011257.1, ENSG00000229140, CYRIB,
ENSG00000253720, MIR5194, EFR3A, DNAAF11, TMEM71, ENSG00000289316, NDRG1, ENSG00000283197, ENSG00000289050, AC087045.2, RPL23AP56, KHDRBS3, AC040914.1, LOC105375781, TRAPPC9, ENSG00000280326, DENND3, SLC45A4, ENSG00000254197, ENSG00000289263, ASTILCS, TSNARE1, AC134682.1, ENSG00000253196, LYNX1,
LYNX1-SLURP2, GLI4, MINCR, ZNF696, ENSG00000272172, RHPN1-AS1, ZC3H3, RN7SKP175, AC067930.8, LOC100310756, MROH6, NAPRT, AC067930.1, ENSG00000279605, GFUS, ENSG00000254812, ZNF623, SACK1H, IQANK1, MIR4664, SCRIB, PUF60, ENSG00000287222, EPPK1, PLEC,
SPATC1, OPLAH, CYC1, HGH1, MROH1, HSF1, DGAT1, SCRT1, FBXL6, SLC52A2, CPSF1, AC233992.3, SLC39A4, VPS28, TONSL, GPT, RECQL4, LRRC14, ARHGAP39, ZNF251, ZNF34, RPL8, MIR6850, COMMD5, AF235103.3,
ZNF250, ZNG1A, AL158832.2, DOCK8-AS1, AL158832.1, AL161725.2, SMARCA2, RN7SL592P, VLDLR, VLDLR-AS1, PUM3, ENSG00000289552, SPATA6L, AK3, RCL1, MIR101-2, AL158147.1, JAK2, BRD10, MIR4665, RANBP6, UHRF2, RN7SL25P, LINC02851, AL354707.1,
DMAC1, MPDZ, AL162386.2, NFIB, SNAPC3, CNTLN, HAUS6, DENND4C, AL391834.2, MLLT3, KLHL9, CDKN2A, CDKN2B-AS1, AL449423.1, CDKN2B, ENSG00000277653, AL451137.2, CAAP1, MOB3B, ENSG00000285103, ACO1, NDUFB6, DNAJA1, SMU1, B4GALT1,
B4GALT1-AS1, AQP7, LOC105376020, AQP3, SNORD121B, UBAP2, RN7SKP114, ENSG00000288949, UBAP1, NUDT2, KIF24, SPMIP6, RPP25L, ARID3C, SIGMAR1, GALT, ENSG00000258728, IL11RA, LOC730098, AL162231.2, ENSG00000261215, SPATA31G1, VCP, STOML2, CIMIP2B,
SIT1, CCDC107, RMRP, CREB3, MIR6853, GBA2, RGP1, AL133410.1, SPAG8, FAM221B, ENSG00000285645, HRCT1, RECK, CLTA, RNF38, GRHPR, AL513165.1, TOMM5, ENSG00000256966, EXOSC3, DCAF10, SLC25A51, ALDH1B1, ENSG00000291061, ENSG00000176007,
ENSG00000243085, ENSG00000229273, GLIDR, FRG1HP, LOC105376060, LOC107984035, ENSG00000276412, ENSG00000284471, ZNG1E, LINC01506, PIP5K1B, TJP2, PTAR1, KLF9, TRPM3, CEMIP2, C9orf57, GDA, LINC01504, ZFAND5, ENSG00000288865, LOC101927234, RORB, ENSG00000270954, C9orf40,
ENSG00000203321, RFK, PRUNE2, VPS13A, VPS13A-AS1, GNAQ, CEP78, ENSG00000289440, TLE4, FRMD3-AS1, FRMD3, GKAP1, LOC124900638, AGTPBP1, AL353743.2, KIF27P2, NAA35, AL161447.2, ISCA1, TUT7, DAPK1, CTSL, ENSG00000275017, MIR3153, SECISBP2,
LOC101927847, SYK, PRSS47P, CENPP, NOL8, IPPK, ANKRD19P, LOC101929748, ENSG00000288271, ZNF484, WNK2, AL583839.1, FAM120A, ENSG00000289031, PHF2, PTPDC1, MIRLET7F1, MIRLET7A1, ZNF169, FBP1, AL807757.2, AL353768.2, MIR6081, PTCH1, AL354861.3,
ERCC6L2-AS1, ERCC6L2, HSD17B3-AS1, SLC35D2, AL133477.2, AL133477.3, CDC14B, ZNF782, RNU6-798P, MIR1302-8, TSTD2, NCBP1, KRT18P13, ANP32B, MIR6854, TGFBR1, ENSG00000271086, ERP44, INVS, MSANTD3, PLPPR1, ENSG00000230328, BAAT, ZNF189, MRPL50,
RNF20, PGAP4, NIPSNAP3B, CT70, FSD1L, FKTN, FKTN-AS1, TMEM38B, RAD23B, AL359552.1, CTNNAL1, TMEM245, EPB41L4B, PALM2AKAP2, TXN, ECPAS, ZNF483, PTGR1, DNAJC25, DNAJC25-GNG10, LRRC37A5P, UGCG, ENSG00000259953, PTBP3, ENSG00000250068,
INIP, SNX30, SNX30-DT, PRPF4, CDC26, RNF183, BSPRY, HDHD3, POLE3, C9orf43, RGS3, AMBP, ORM1, ORM2, AKNA, WHRN, DELEC1, ASTN2-AS1, C5, RAB14, GSN-AS1, STOM, LOC102723324, RN7SL187P, DAB2IP,
TTLL11, NDUFA8, MORN5, RBM18, MRRF, PTGS1, KRT18P67, ZBTB6, ZBTB26, DENND1A, LOC613206, PSMB7, NR5A1, MIR181A2HG, ENSG00000236643, RPL35, ARPC5L, GOLGA1, GAPVD1, PBX3, MVB12B, AL356309.2, AL356309.1, ZBTB34, ANGPTL2,
ZNF79, TTC16, PTRH1, SH2D3C, CDK9, MIR3960, MIR2861, ENG, MIR4672, ST6GALNAC6, DPM2, EEIG1, AL360268.2, SLC25A25, AL360268.1, ENSG00000234771, PTGES2-DT, LCN2, BBLN, DNM1, CERCAM, ODF2, GLE1, PKN3, LRRC8A,
KYAT1, ENSG00000251184, NUP188, DOLK, DOLPP1, AL592211.2, CRAT, AL161785.2, IER5L, ENSG00000224307, ENSG00000226355, AL353803.2, LOC105376292, C9orf50, UBE2V1P4, ENSG00000224988, ENSG00000288956, ENSG00000288924, FNBP1, AL136141.1, GPR107, ENSG00000289226, ASS1, FUBP3, NUP214,
FAM78A, PLPP7, ENSG00000289000, POMT1, UCK1, PRRT1B, MED27, SETX, AL445645.1, TSC1, GFI1B, SURF4, ADAMTS13, CACFD1, ADAMTSL2, SARDH, VAV2, BRD3OS, WDR5, ENSG00000273249, RNU6ATAC, LINC02247, AL669970.2, PPP1R26, MRPS2,
PIERCE1, LOC101928525, PAEP, CAMSAP1, UBAC1, NACC2, LHX3, QSOX2, CCDC187, GPSM1, CARD9, ENSG00000289701, INPP5E, MIR4673, EGFL7, AGPAT2, DIPK1B, LCN10, LCN15, TMEM141, ENSG00000272896, ENSG00000273066, PHPT1, ENSG00000288873, MAMDC4,
TRAF2, ENSG00000198454, CLIC3, ABCA2, ENTPD2, ENSG00000236394, AL807752.3, UAP1L1, SSNA1, ANAPC2, TMEM203, NDOR1, RNF208, CYSRT1, SLC34A3, TUBB4B, STPG3, TOR4A, BX255925.4, ENTPD8, NSMF, PNPLA7, MRPL41, DPH7, ARRDC1-AS1,
ENSG00000233998, ENSG00000255585, ENSG00000228572, GTPBP6, PPP2R3B, AL732314.6, CRLF2, CSF2RA, IL3RA, SLC25A6, P2RY8, AKAP17A, ENSG00000289620, ENSG00000169084, ZBED1, CD99, GYG2, ARSL, ARSH, ARSF, PRKX, PNPLA4, ENSG00000225076, CLCN4, HCCS,
HCCS-DT, MSL3, ENSG00000282840, ENSG00000288817, TMSB4X, ENSG00000289959, AC079171.1, TCEANC, GEMIN8, ENSG00000288980, PIGA, PIR, ACE2, ACE2-DT, LOC100132857, CTPS2, TXLNG, LOC101928389, SCML1, SCML2, EIF1AX, RPS6KA3, AL807740.1, PRDX4, SAT1,
SAT1-DT, LOC127933115, EIF2S3, PDK3, PCYT1B, POLA1, ENSG00000231542, TAB3, DMD, DYNLT3, MID1IP1, ENSG00000238123, ENSG00000289127, AL592164.2, ENSG00000289570, BCOR, LINC03099, MED14, ENSG00000234636, AC092268.2, ENSG00000223714, ENSG00000226641, CASK, MAOA, MAOB,
FUNDC1, ENSG00000231566, ENSG00000236751, KRABD4, ZNF674-AS1, ZNF674, ENSG00000270499, SLC9A7, RP2, JADE3, RGN, CDK16, ZNF41, ENSG00000196741, ARAF, ENSG00000289890, TIMP1, SYN1, CFP, ZNF81, FTSJ1, EBP, ENSG00000286268, TBC1D25, RBM3,
AC115618.1, SUV39H1, AC231533.1, HDAC6, PCSK1N, SLC35A2, PIM2, GRIPAP1, TFE3, CCDC120, ENSG00000280116, ENSG00000289245, MAGIX, PRICKLE3, CCDC22, ENSG00000230216, PPP1R3F, CLCN5, DGKK, FAM156A, KANTR, AL591212.1, KDM5C, SMC1A, RIBC1,
HUWE1, FAM120C, GNL3L, PFKFB1, VCF2, USP51, ENSG00000288739, SPIN2B, AL022157.1, FAAH2, SPIN4, LINC01278, AMER1, AL356317.2, ZC3H12B, ZC4H2, LAS1L, MSN, AL034397.2, MIR223HG, OPHN1, YIPF6, ENSG00000289038, EFNB1, NALF2,
MIR676, AL158141.1, LOC105373244, DLG3, DLG3-AS1, SNX12, FOXO4, IL2RG, ENSG00000285171, MED12, GJB1, ZMYM3, NONO, ITGB1BP2, RHOG2P, TAF1, OGT, CXCR3, NHSL2, ERCC6L, HDAC8, ENSG00000285547, PHKA1, RN7SL648P, FTX,
ENSG00000277922, PBDC1, ATRX, MAGT1, COX7B, BRWD3, LOC124905202, TSPAN6, BTK, GLA, HNRNPH2, ZMAT1, ARMCX5, ARMCX5-GPRASP2, AL035427.1, ENSG00000223546, BEX1, NXF3, LL0XNC01-250H12.3, TCEAL1, MORF4L2, ENSG00000231154, SLC25A53, FAM199X, SERPINA7,
RADX, RNF128, TBC1D8B, CLDN2, DNAAF6, NUP62CL, ENSG00000225728, PSMD10, ATG4A, NXT2, ACSL4, ENSG00000289365, ENSG00000289870, TMEM164, AMMECR1, PLS3-AS1, ASS1P5, WDR44, DOCK11, IL13RA1, LINC01285, LONRF3, PGRMC1, SLC25A43, RNY3P16,
STEEP1, UBE2A, NKRF, ENSG00000289864, SOWAHD, RPL39, LOC107985694, RNF113A, NDUFA1, NKAP, ENSG00000282933, ENSG00000101883, NKAPP1, TMEM255A, LAMP2, MCTS1, C1GALT1C1, RNU7-69P, XIAP, LOC105373334, XPNPEP2, ZDHHC9, UTP14A, ENSG00000235189, BCORL1,
RAB33A, FIRRE, MBNL3, ENSG00000232068, PABIR3, PABIR2, LINC02243, SMIM10, RTL8C, RTL8A, INTS6L, INTS6L-AS1, MAP7D3, HTATSF1, LINC00892, ARHGEF6, RBMX, ENSG00000291054, LOC105373347, IDS, EOLA2, EOLA2-DT, MTM1, MTMR1, CD99L2,
VMA21, AF274853.1, GABRE, NSDHL, CETN2, ZNF185, LOC124905237, CCNQ, DUSP9, SLC6A8, BCAP31, ABCD1, PLXNB3, IDH3G, SSR4, L1CAM, ARHGAP4, MIR3202-1, MIR3202-2, MECP2, FLNA, AC245140.3, EMD, RPL10, AC245140.2,
UBL4A, SLC10A3, IKBKG, G6PD, CMC4, BRCC3, MTCP1, VBP1, RPS4Y1, AC006040.1, ZFY, PRKY, ENSG00000289826, ENSG00000231988, GYG2P1, ENSG00000114374, ENSG00000234620, KDM5D, KDM5D-DT

Transcription factor: RARA (retinoic acid receptor alpha)
